# positive regulation of tumor necrosis factor-mediated signaling pathway

Organism: Drosophila melanogaster
Source: Gene Ontology annotations
Aspect: biological process
Evidence codes: IGI genetic interaction

Any process that activates or increases the frequency, rate or extent of tumor necrosis factor-mediated signaling pathway.

Genes annotated directly (7):
- ben (bendless): involved in, IGI with nopo PMID:21844890; IGI with Uev1A PMID:23726905; IGI with egr PMID:24162658
- CYLD (Cylindromatosis): involved in, IGI with egr PMID:17765686
- nopo (no poles): involved in, IGI with egr PMID:21844890
- POSH (Plenty of SH3s): involved in, IGI with egr PMID:20933214
- spoon (spoonbill): involved in, IGI with egr PMID:36858008
- Traf6 (TNF-receptor-associated factor 6): involved in, IGI with ben, Uev1A PMID:23726905
- Uev1A (Ubiquitin-conjugating enzyme variant 1A): involved in, IGI with nopo PMID:21844890; IGI with egr PMID:23726905

Identifier: GO:1903265
Synonyms: positive regulation of tumor necrosis factor-mediated signalling pathway; up regulation of tumor necrosis factor-mediated signaling pathway; up regulation of tumor necrosis factor-mediated signalling pathway; up-regulation of tumor necrosis factor-mediated signaling pathway; up-regulation of tumor necrosis factor-mediated signalling pathway; upregulation of tumor necrosis factor-mediated signaling pathway
Parent terms: is a positive regulation of cytokine-mediated signaling pathway; is a regulation of tumor necrosis factor-mediated signaling pathway
Regulates: positively regulates tumor necrosis factor-mediated signaling pathway
